17510386-Table4
Homo sapiens, Harmonizome dataset GeneSigDB Published Gene Signatures

Study: PMID:17510386
Link: http://genesigdb.org/genesigdb/signaturedetail.jsp?signatureId=17510386-Table4
Set type: PubMedID
Association: gene-PubMedID associations by PubMedID of publication reporting gene signature
Measurement: association by data aggregation

Genes (40):
- SMC2 (structural maintenance of chromosomes 2)
- MCM2 (minichromosome maintenance complex component 2)
- MIR106B (microRNA 106b)
- CUL9 (cullin 9)
- CCNE2 (cyclin E2)
- TFDP1 (transcription factor Dp-1)
- GADD45G (growth arrest and DNA damage inducible gamma)
- CDK1 (cyclin dependent kinase 1)
- CDKN2C (cyclin dependent kinase inhibitor 2C)
- NCAPG (non-SMC condensin I complex subunit G)
- EREG (epiregulin)
- BUB1B (BUB1 mitotic checkpoint serine/threonine kinase B)
- CCNB1 (cyclin B1)
- KNTC1 (kinetochore associated 1)
- E2F3 (E2F transcription factor 3)
- CDC7 (cell division cycle 7)
- CDKN2A (cyclin dependent kinase inhibitor 2A)
- ORC3 (origin recognition complex subunit 3)
- SESN3 (sestrin 3)
- CCND1 (cyclin D1)
- MCM3 (minichromosome maintenance complex component 3)
- CCNA1 (cyclin A1)
- TP53 (tumor protein p53)
- GAS1 (growth arrest specific 1)
- KIF2C (kinesin family member 2C)
- E2F2 (E2F transcription factor 2)
- PCNA (proliferating cell nuclear antigen)
- CDK2 (cyclin dependent kinase 2)
- NCAPG2 (non-SMC condensin II complex subunit G2)
- SMC4 (structural maintenance of chromosomes 4)
- CHEK1 (checkpoint kinase 1)
- HAUS1 (HAUS augmin like complex subunit 1)
- SYCP2 (synaptonemal complex protein 2)
- KLK10 (kallikrein related peptidase 10)
- ORC1 (origin recognition complex subunit 1)
- E2F7 (E2F transcription factor 7)
- MCM8 (minichromosome maintenance 8 homologous recombination repair factor)
- CENPF (centromere protein F)
- MCM10 (minichromosome maintenance 10 replication initiation factor)
- MCM6 (minichromosome maintenance complex component 6)
